Set: positive regulation of cellular catabolic process
Species: Homo sapiens
Database: Harmonizome dataset GO Biological Process Annotations 2023
Description: Any process that activates or increases the frequency, rate or extent of the chemical reactions and pathways resulting in the breakdown of substances, carried out by individual cells. (Gene Ontology, GO_0031331)
Link: http://amigo.geneontology.org/amigo/term/GO_0031331
Set type: biological process
Association: gene-biological process associations from curated gene annotations
Measurement: association by literature curation

Genes (147):
- SH3GLB1 (SH3 domain containing GRB2 like, endophilin B1)
- SNCA (synuclein alpha)
- ADAM8 (ADAM metallopeptidase domain 8)
- TNFRSF1B (TNF receptor superfamily member 1B)
- DAGLB (diacylglycerol lipase beta)
- SNX33 (sorting nexin 33)
- TRIM58 (tripartite motif containing 58)
- TP53INP1 (tumor protein p53 inducible nuclear protein 1)
- APOE (apolipoprotein E)
- PHKG2 (phosphorylase kinase catalytic subunit gamma 2)
- BECN1 (beclin 1)
- TRIM38 (tripartite motif containing 38)
- DTX3L (deltex E3 ubiquitin ligase 3L)
- GAPDHS (glyceraldehyde-3-phosphate dehydrogenase, spermatogenic)
- NPRL2 (NPR2 like, GATOR1 complex subunit)
- CNOT7 (CCR4-NOT transcription complex subunit 7)
- TPCN1 (two pore segment channel 1)
- KHSRP (KH-type splicing regulatory protein)
- OPTN (optineurin)
- PPARA (peroxisome proliferator activated receptor alpha)
- CNOT1 (CCR4-NOT transcription complex subunit 1)
- ATG101 (autophagy related 101)
- SVIP (small VCP interacting protein)
- MLXIPL (MLX interacting protein like)
- RNF152 (ring finger protein 152)
- ULK2 (unc-51 like autophagy activating kinase 2)
- BNIP3 (BCL2 interacting protein 3)
- PRKD1 (protein kinase D1)
- ENDOG (endonuclease G)
- HIF1A (hypoxia inducible factor 1 subunit alpha)
- SNX9 (sorting nexin 9)
- APP (amyloid beta precursor protein)
- IRS1 (insulin receptor substrate 1)
- APOA5 (apolipoprotein A5)
- ROCK1 (Rho associated coiled-coil containing protein kinase 1)
- BAD (BCL2 associated agonist of cell death)
- ZC3H12A (zinc finger CCCH-type containing 12A)
- PNPLA2 (patatin like domain 2, triacylglycerol lipase)
- IL1B (interleukin 1 beta)
- FOXO1 (forkhead box O1)
- AMBRA1 (autophagy and beclin 1 regulator 1)
- CCNY (cyclin Y)
- LRRK2 (leucine rich repeat kinase 2)
- PIK3C2A (phosphatidylinositol-4-phosphate 3-kinase catalytic subunit type 2 alpha)
- ORMDL3 (ORMDL sphingolipid biosynthesis regulator 3)
- STK11 (serine/threonine kinase 11)
- P2RX7 (purinergic receptor P2X 7)
- PLEKHF1 (pleckstrin homology and FYVE domain containing 1)
- AKT2 (AKT serine/threonine kinase 2)
- GSK3B (glycogen synthase kinase 3 beta)
- PLK2 (polo like kinase 2)
- ITCH (itchy E3 ubiquitin protein ligase)
- APOA4 (apolipoprotein A4)
- ULK1 (unc-51 like autophagy activating kinase 1)
- TICAM1 (TIR domain containing adaptor molecule 1)
- ABCD2 (ATP binding cassette subfamily D member 2)
- RFPL2 (ret finger protein like 2)
- INSR (insulin receptor)
- TMEM59 (transmembrane protein 59)
- TRIM23 (tripartite motif containing 23)
- TBK1 (TANK binding kinase 1)
- PRR5L (proline rich 5 like)
- PRXL2C (peroxiredoxin like 2C)
- SUPV3L1 (Suv3 like RNA helicase)
- IGF1 (insulin like growth factor 1)
- TRIM21 (tripartite motif containing 21)
- TRIM34 (tripartite motif containing 34)
- PIK3CB (phosphatidylinositol-4,5-bisphosphate 3-kinase catalytic subunit beta)
- SLC4A4 (solute carrier family 4 member 4)
- RFPL4AL1 (ret finger protein like 4A like 1)
- TFEB (transcription factor EB)
- PNPT1 (polyribonucleotide nucleotidyltransferase 1)
- UFL1 (UFM1 specific ligase 1)
- PLIN5 (perilipin 5)
- TNF (tumor necrosis factor)
- DAPK1 (death associated protein kinase 1)
- MID2 (midline 2)
- ADRA2A (adrenoceptor alpha 2A)
- RFPL1 (ret finger protein like 1)
- PRKAA2 (protein kinase AMP-activated catalytic subunit alpha 2)
- CDK16 (cyclin dependent kinase 16)
- RB1CC1 (RB1 inducible coiled-coil 1)
- PTPN1 (protein tyrosine phosphatase non-receptor type 1)
- IFNG (interferon gamma)
- IRGM (immunity related GTPase M)
- TRIM5 (tripartite motif containing 5)
- KAT5 (lysine acetyltransferase 5)
- SH3D19 (SH3 domain containing 19)
- TTC5 (tetratricopeptide repeat domain 5)
- HMGB1 (high mobility group box 1)
- ZSWIM8 (zinc finger SWIM-type containing 8)
- RFPL4A (ret finger protein like 4A)
- DCN (decorin)
- TRIM8 (tripartite motif containing 8)
- SH3BP4 (SH3 domain binding protein 4)
- SETD2 (SET domain containing 2, histone lysine methyltransferase)
- ABCD1 (ATP binding cassette subfamily D member 1)
- RPTOR (regulatory associated protein of MTOR complex 1)
- MLST8 (MTOR associated protein MLST8)
- ZBTB20 (zinc finger and BTB domain containing 20)
- IFNB1 (interferon beta 1)
- DEPDC5 (DEP domain containing 5, GATOR1 subcomplex subunit)
- NPRL3 (NPR3 like, GATOR1 complex subunit)
- TRIM22 (tripartite motif containing 22)
- CNOT8 (CCR4-NOT transcription complex subunit 8)
- MEFV (MEFV innate immunity regulator, pyrin)
- GPLD1 (glycosylphosphatidylinositol specific phospholipase D1)
- TRIM6 (tripartite motif containing 6)
- MOV10 (Mov10 RNA helicase)
- ABHD5 (abhydrolase domain containing 5, lysophosphatidic acid acyltransferase)
- TRIM32 (tripartite motif containing 32)
- GRSF1 (G-rich RNA sequence binding factor 1)
- PIM2 (Pim-2 proto-oncogene, serine/threonine kinase)
- LIN28B (lin-28 RNA binding posttranscriptional regulator B)
- PRKAA1 (protein kinase AMP-activated catalytic subunit alpha 1)
- PACSIN3 (protein kinase C and casein kinase substrate in neurons 3)
- FLCN (folliculin)
- SQSTM1 (sequestosome 1)
- LAPTM5 (lysosomal protein transmembrane 5)
- MTOR (mechanistic target of rapamycin kinase)
- APOC2 (apolipoprotein C2)
- AADAC (arylacetamide deacetylase)
- NRDC (nardilysin convertase)
- MTDH (metadherin)
- ATG13 (autophagy related 13)
- GSK3A (glycogen synthase kinase 3 alpha)
- IRS2 (insulin receptor substrate 2)
- ATF6 (activating transcription factor 6)
- DHRSX (dehydrogenase/reductase X-linked)
- TRIM65 (tripartite motif containing 65)
- USP20 (ubiquitin specific peptidase 20)
- PRKCD (protein kinase C delta)
- ARNT (aryl hydrocarbon receptor nuclear translocator)
- MTLN (mitoregulin)
- RFPL3 (ret finger protein like 3)
- RBM27 (RNA binding motif protein 27)
- DXO (decapping exoribonuclease)
- GTPBP1 (GTP binding protein 1)
- TRIM68 (tripartite motif containing 68)
- UPF1 (UPF1 RNA helicase and ATPase)
- FOXO3 (forkhead box O3)
- FURIN (furin, paired basic amino acid cleaving enzyme)
- ZC3HAV1 (zinc finger CCCH-type containing, antiviral 1)
- TWIST1 (twist family bHLH transcription factor 1)
- ADAM9 (ADAM metallopeptidase domain 9)
- INS (insulin)
- PSEN1 (presenilin 1)
